abnormal cranial cartilage development
Mus musculus, Mouse Genome Informatics, Mammalian Phenotype annotations of single-gene genotypes

anomaly in the formation of any cartilage element that is part of the cranial skeleton

Identifier: MP:0030467
Synonyms: abnormal cranial cartilage formation; abnormal cranial chondrogenesis; abnormal cranium cartilage formation; cranial dyschondrogenesis
Parent terms: is a abnormal cartilage development; is a abnormal cranial cartilage morphology
Child terms with annotated genes: abnormal cranial synchondrosis (5)

Genes whose perturbation gives this phenotype (4):
- Fgfr2 (fibroblast growth factor receptor 2): Fgfr2<tm3.1Cxd>/Fgfr2<+> PMID:18242159
- Memo1 (mediator of cell motility 1): Memo1<m1Will>/Memo1<m1Will> PMID:26746790
- Tmem107 (transmembrane protein 107): Tmem107<tm1Lex>/Tmem107<tm1Lex> PMID:28954202
- Trps1 (transcriptional repressor GATA binding 1): Trps1<tm1.1Shiv>/Trps1<tm1.1Shiv> PMID:31130868

Further genes annotated to more specific terms (4):
- Csgalnact1 (chondroitin sulfate N-acetylgalactosaminyltransferase 1)
- Pfas (phosphoribosylformylglycinamidine synthase (FGAR amidotransferase))
- Fgfr3 (fibroblast growth factor receptor 3)
- Arl6 (ADP-ribosylation factor-like 6)
